Organism: Mus musculus
Source: DoRothEA, low-confidence levels D and E
Confidence scale: A (highest, curated) to E (lowest, predicted from motifs or co-expression)

Confidence D, positive mode of regulation (4):
Tnfrsf17, Tk1, Id2, Spib

Transcription factor: Pou2af1 (POU domain, class 2, associating factor 1)
